# GOMF_ADP_RIBOSE_DIPHOSPHATASE_ACTIVITY

Organism: Homo sapiens
Source: MSigDB 2026.2.Hs, GO molecular function

ADP-ribose diphosphatase activity

Members (5):
- NUDT6 (nudix hydrolase 6)
- NUDT14 (nudix hydrolase 14)
- ADPRM (ADP-ribose/CDP-alcohol diphosphatase, manganese dependent)
- NUDT5 (nudix hydrolase 5)
- NUDT9 (nudix hydrolase 9)

Exact source: GO:0047631
